Organism: Homo sapiens
Source: miEAA, miRPathDB GO Molecular function mature

microRNAs (3):
- hsa-miR-143-3p
- hsa-miR-4314
- hsa-miR-6514-5p

microRNA set: dynein light chain binding
